miR-958-3p
Drosophila melanogaster, TargetScan Fly 7.2

Method: predicted from conserved seed matches in 3' UTRs; 8mer sites are usually the strongest, then 7mer-m8 and 7mer-A1

Predicted targets whose best site is 7mer-a1 (118):
ALiX, AP-2alpha, AP-2mu, ari-1, Bicra, CalpB, cbt, CenB1A, CenG1A, CG10035, CG10185, CG1103, CG12121, CG1233, CG12942, CG14071, CG14230, CG14253, CG15012, CG1552, CG15743, CG16926, CG18870, CG2217, CG2321,
CG2519, CG30423, CG31122, CG31358, CG31517, CG31688, CG32447, CG3815, CG42346, CG42663, CG43056, CG43291, CG44325, CG4610, CG46313, CG46335, CG4949, CG5098, CG6023, CG6527, CG7142, CG7326, CG7332, CG7685, CG8997,
CG9302, cmpy, Cul5, cwo, CycG, CycY, Dab, Dgkepsilon, dpr6, dx, ec, egr, enc, EndoB, endos, esc, Gclc, Ggamma30A, Hr38, Hsl, ifc, Ipk2, jim, msi, msn,
MsrA, MTA1-like, mthl1, nAChRbeta2, Nep2, net, NFAT, Nmda1, Oatp74D, omd, Orct2, p, Paf-AHalpha, Pat1, pbl, pch2, PH4alphaEFB, prage, Rab19, Rca1, rdog, Reps, Rlip, rn, Rnf146,
RYBP, sd, sdk, Slimp, sm, sob, srp, stv, Sytbeta, Tis11, Tom, tws, unc-45, Wnt4, yata, Ypel, zfh1, Zip48C

Predicted targets whose best site is 7mer-m8 (42):
- alpha-Man-IIa (alpha-Mannosidase class II a)
- CanA1 (Calcineurin A1)
- CG1143 (uncharacterized protein)
- CG12831 (uncharacterized protein)
- CG14053 (uncharacterized protein)
- CG15771 (uncharacterized protein)
- CG16779 (uncharacterized protein)
- CG17271 (uncharacterized protein)
- CG45061 (uncharacterized protein)
- CG45085 (uncharacterized protein)
- CG46244 (uncharacterized protein)
- CG8026 (uncharacterized protein)
- CG9886 (uncharacterized protein)
- Csk (C-terminal Src kinase)
- Dok (Downstream of kinase)
- Dyb (Dystrobrevin)
- Frl (Formin-like)
- GLS (Glutaminase)
- HERC2 (HECT and RLD domain containing protein 2)
- hry (hairy)
- Lar (Leukocyte-antigen-related-like)
- loaf (lost and found)
- M7BP (Myosin-7a binding protein)
- Mgat1 (Mannosyl (alpha-1,3-)-glycoprotein beta-1,2-N-acetylglucosaminyltransferase)
- Mpc1 (Mitochondrial pyruvate carrier)
- Nf1 (Neurofibromin 1)
- nrv2 (nervana 2)
- Octalpha2R (alpha2-adrenergic-like octopamine receptor)
- Plc21C (Phospholipase C at 21C)
- pns (pinstripe)
- prt (portabella)
- scf (supercoiling factor)
- scramb2 (scramblase 2)
- Sk2 (Sphingosine kinase 2)
- slf (schlaff)
- tim (timeless)
- Tpst (Tyrosylprotein sulfotransferase)
- Tsp42Ee (Tetraspanin 42Ee)
- Ttd14 (TRPL translocation defect 14)
- vari (varicose)
- Vps50 (Vacuolar protein sorting 50)
- wb (wing blister)

Predicted targets whose best site is 8mer (41):
alpha-Man-Ib AstC-R2 CanA-14F CG13023 CG13255 CG33981 CG33995 CG34284 CG4297 CG43867 CG45105 CG4984 CG5953 chn Dif Dop1R1 Drep3 Fas1 FucT6 GILT1 grnd Gyc88E H how lola
meso18E NaCP60E nemy P5CDh1 par-1 Pgant7 Pif1B Pkc98E promL Scp2 Sfxn2 Sin3A spir Tl tna udt
